# Cadherin

Organism: Homo sapiens
Source: Harmonizome dataset InterPro Predicted Protein Domain Annotations
Set type: protein domain
Association: protein-protein domain associations by sequence similarity to domain signatures
Measurement: association by computational motif search

Genes (115):
CLSTN3 CDH8 CDH22 PCDHB11 DSC2 FAT2 PCDHB13 PCDHGA5 PCDHB15 DSC1 PCDH18 CDH2 PCDHB4 PCDHGC5 CDH18 PCDHGC4 PCDHA3 PCDHGA7 PCDHB12 PCDHGA4 CDH20 PCDHA9 DSG1 CELSR3 PCDHA7
PCDHA1 PCDHB14 PCDHB3 PCDH1 PCDHGA12 CDHR1 CDH17 CDH19 PCDHGC3 DCHS1 PCDHA11 CDHR2 CDH3 CDH24 FAT1 FAT4 RET PCDH19 PCDHGB6 DSG4 CDH15 PCDHGA3 PCDHA12 PCDH11Y PCDHGB7
PCDH12 PCDH10 CDHR3 PCDHB5 PCDHB6 PCDHA6 PCDHGA2 PCDHGB2 PCDHAC2 DCHS2 CLSTN1 DSG2 DSC3 PCDHGA10 CDH12 PCDHA10 CLSTN2 PCDH7 PCDH20 PCDHGA6 CDH1 PCDHB2 PCDHGB4 PCDH9 PCDH15
PCDHB9 PCDHGB1 CDH7 PCDHGA11 PCDH11X PCDHB8 PCDHB10 PCDHA2 CDH9 PCDH17 FREM2 PCDHA13 DSG3 CDH4 CDHR4 CDH6 CDH5 PCDHA4 PCDHB7 CDH10 PCDHGB5 FAT3 CELSR2 CDHR5 PCDHB16
PCDHGA9 PCDHB1 PCDHA8 CDH16 PCDH8 PCDHGA8 PCDHGB3 CDH13 CELSR1 CDH23 PCDHGA1 CDH11 PCDHAC1 PCDHA5 CDH26

Link: https://www.ebi.ac.uk/interpro/entry/IPR002126
